TIM22 mitochondrial import inner membrane insertion complex
Aspergillus nidulans FGSC A4, Gene Ontology annotations

A multi-subunit complex embedded in the mitochondrial inner membrane that mediates the inner membrane insertion of multi-transmembrane spanning proteins that contain internal targeting elements. In yeast cells, TIM22 is a 300-kDa complex, consisting of four membrane integral subunits, Tim22, Tim54, Tim18 and Sdh3, and a peripheral chaperone complex consisting of the small TIM proteins, Tim9-Tim10-Tim12.

Identifier: GO:0042721
Synonyms: mitochondrial inner membrane protein insertion complex; Tim22 complex
Parent terms: is a inner mitochondrial membrane protein complex
Aspect: cellular component
Evidence codes: IBA biological aspect of ancestor; IEA electronic annotation

Genes annotated directly (3):
- ANIA_08059 (translocation channel protein TIM22): part of, IBA; IEA
- tim10: part of, IBA; IEA
- ANIA_10453 (Tim22-complex subunit TIM54): part of, IBA
